Organism: Homo sapiens
Source: Harmonizome dataset GO Biological Process Annotations 2023
Set type: biological process
Association: gene-biological process associations from curated gene annotations
Measurement: association by literature curation

Genes (50):
ABCD1, ABHD12, ABHD6, ACAA1, ACOT8, ALOX12, ALOX12B, ALOX15, ALOX15B, ALOX5, ALOXE3, AWAT1, CYP1B1, CYP2D7, CYP2J2, CYP4A11, CYP4A22, CYP4F11, CYP4F12, CYP4F2, CYP4Z1, DAGLA, DAGLB, DECR2, DEGS1,
ELOVL1, ELOVL2, ELOVL3, ELOVL5, EPHX1, FAAH, FAAH2, FADS1, FADS3, GPX1, GPX4, GSTA1, GSTM2, GSTP1, MGLL, PLA2G10, PLA2G4A, PLA2G4B, PLA2G4C, PNPLA8, PTGR1, RAPSN, SCD, SCD5, SCP2

Gene list: unsaturated fatty acid metabolic process
The chemical reactions and pathways involving an unsaturated fatty acid, any fatty acid containing one or more double bonds between carbon atoms. (Gene Ontology, GO_0033559)
Link: http://amigo.geneontology.org/amigo/term/GO_0033559
